# schizophrenia 6

Organism: Homo sapiens
Source: Alliance of Genome Resources disease annotations
Evidence codes: IAGP association of genotype and phenotype

A schizophrenia that has material basis in an autosomal dominant mutation of the SCZD6 gene on chromosome 8p21.

Associated genes (1):
- NRG1 (neuregulin 1): implicated, IAGP PMID:16526041; IAGP PMID:15704228

Identifier: DOID:0070082
Synonyms: NRG1-RELATED CONDITION; SCHIZOPHRENIA SUSCEPTIBILITY LOCUS, CHROMOSOME 8p-RELATED; SCZD6
Parent terms: is a autosomal dominant disease; is a schizophrenia
